Organism: Mus musculus
Source: Gene Ontology annotations
Aspect: cellular component
Evidence codes: IDA direct assay

Genes annotated directly (1):
- Slc3a2 (solute carrier family 3 (activators of dibasic and neutral amino acid transport), member 2): located in, IDA (part of pyramidal neuron; part of cerebral cortex) PMID:16399997

GO term: apical pole of neuron
Portion of a neuron cell soma closest to the point where the apical dendrite emerges.
Identifier: GO:0044225
Parent terms: is a cell pole; part of neuronal cell body
